GO term: phagolysosome membrane
Species: Bos taurus
Database: Gene Ontology annotations
Description: The lipid bilayer surrounding a phagolysosome.
Identifier: GO:0061474
Parent terms: is a lysosomal membrane; is a phagocytic vesicle membrane; part of phagolysosome
Aspect: cellular component
Evidence codes: IEA electronic annotation; ISS sequence or structural similarity

Genes annotated directly (2):
- MPEG1 (macrophage expressed 1): is active in, ISS; IEA
- LAMP1 (lysosomal associated membrane protein 1): located in, IEA
